# prostaglandin receptor activity

Organism: Xenopus laevis
Source: Gene Ontology annotations
Aspect: molecular function
Evidence codes: IEA electronic annotation

Combining with a prostaglandin (PG) to initiate a change in cell activity.

Genes annotated directly: enables, IEA (4):
- ptger4.L (prostaglandin E receptor 4 L homeolog)
- ptger4.S (prostaglandin E receptor 4 S homeolog)
- ptger3.S (prostaglandin E receptor 3 S homeolog)
- ptger3.L (prostaglandin E receptor 3 L homeolog)

Further genes annotated to more specific terms (3):
- ptger2.S (prostaglandin E receptor 2 S homeolog)
- ptger2.L (prostaglandin E receptor 2 L homeolog)
- ptgfr.S (prostaglandin F receptor (FP) S homeolog)

Identifier: GO:0004955
Parent terms: is a prostanoid receptor activity
Child terms with annotated genes: prostaglandin E receptor activity (6); prostaglandin F receptor activity (1)
